metanephric glomerular mesangium development
Rattus norvegicus, Gene Ontology annotations

The process whose specific outcome is the progression of the metanephric glomerular mesangium over time, from its formation to the mature structure. The metanephric glomerular mesangium is the thin membrane connective tissue composed of mesangial cells in the metanephros, which helps to support the capillary loops in a renal glomerulus.

Identifier: GO:0072223
Parent terms: is a glomerular mesangium development; part of metanephric glomerulus vasculature development
Child terms with annotated genes: metanephric glomerular mesangial cell differentiation (2); metanephric glomerular mesangial cell proliferation involved in metanephros development (2)
Aspect: biological process
Evidence codes: ISO sequence orthology

Genes annotated directly (1):
- Pdgfrb (platelet derived growth factor receptor beta): involved in, ISO

Further genes annotated to more specific terms (2):
- Cd34 (CD34 molecule)
- Pdgfb (platelet derived growth factor subunit B)
